microRNA set: chromatoid body
Species: Homo sapiens
Database: miEAA, miRPathDB GO Cellular component mature

microRNAs (10):
hsa-miR-152-3p, hsa-miR-33b-3p, hsa-miR-515-3p, hsa-miR-519e-3p, hsa-miR-548a-3p, hsa-miR-548ar-3p, hsa-miR-548az-3p, hsa-miR-548e-3p, hsa-miR-548f-3p, hsa-miR-891a-3p
